Gene list: phospholipase activity (GO:0004620)
Species: Caenorhabditis elegans
Database: WormEnrichr library GO Molecular Function 2018
Set type: genes annotated to a Gene Ontology molecular function

Genes (20):
- asm-1 (Sphingomyelin phosphodiesterase 1)
- asm-2 (Sphingomyelin phosphodiesterase 2)
- asm-3 (Putative sphingomyelin phosphodiesterase asm-3;Sphingomyelin phosphodiesterase)
- F09C8.1 (Triacylglycerol lipase)
- F13H8.11 (Lipase_GDSL domain-containing protein)
- F36A2.9 (Lipase_GDSL domain-containing protein;SGNH_hydro domain-containing protein)
- ipla-1 (Intracellular phospholipase A1)
- nape-1 (N-acyl-phosphatidylethanolamine-hydrolyzing phospholipase D 1)
- nape-2 (N-acyl-phosphatidylethanolamine-hydrolyzing phospholipase D 2)
- nte-1 (Patatin-like phospholipase domain-containing protein ZK370.4)
- nte-2 (Putative patatin-like phospholipase domain-containing protein M110.7)
- R05D11.9 (Sphingomyelin phosphodiesterase 4)
- R07B7.8 (Lipase_GDSL domain-containing protein)
- R07B7.9 (Lipase_GDSL domain-containing protein)
- T19D7.7 (Lipase_GDSL domain-containing protein)
- T27F6.6 (Putative neutral sphingomyelinase)
- W02B12.1 (Lipase_GDSL domain-containing protein)
- Y40B10A.9 (Lipase_GDSL domain-containing protein;Phospholipase B1, membrane-associated)
- Y65B4BR.1 (Lipase_GDSL domain-containing protein)
- Y73B6BL.37 (Lipase_GDSL domain-containing protein)
